Gene set: GOBP_REGULATION_OF_TUMOR_NECROSIS_FACTOR_MEDIATED_SIGNALING_PATHWAY
Species: Mus musculus
Database: MSigDB 2026.2.Mm, GO biological process
Description: regulation of tumor necrosis factor-mediated signaling pathway
Exact source: GO:0010803

Members (59):
Adam10, Adam17, Adipoq, Anxa4, Apoa1, Birc7, Casp1, Ccdc3, Cdk5r1, Cldn18, Cpne1, Cyld, Dicer1, Ext1, F2rl1, Gas6, Gps2, H2bc21, Hipk1, Hspa1a, Hspa1b, Laptm5, Mmp8, Naip1, Naip2,
Naip5, Naip6, Nkiras1, Nkiras2, Nol3, Nr1h4, Nrdc, Otulin, Peli3, Pias3, Pias4, Ppp2cb, Prkn, Ptpn2, Pycard, Rffl, Ripk1, Sharpin, Spata2, Sphk1, Syk, Tank, Tax1bp1, Tjp2, Tmc8,
Tnfrsf11b, Tnfrsf1a, Traf2, Traip, Trim27, Trim32, Ube2k, Usp7, Xiap
